Organism: Canis lupus familiaris
Source: Gene Ontology annotations
Aspect: biological process
Evidence codes: IEA electronic annotation

Genes annotated directly (1):
- CYP2D6: involved in, IEA

Further genes annotated to more specific terms (1):
CES2

GO term: alkaloid catabolic process
The chemical reactions and pathways resulting in the breakdown of alkaloids, nitrogen containing natural products not otherwise classified as peptides, nonprotein amino acids, amines, cyanogenic glycosides, glucosinolates, cofactors, phytohormones or primary metabolites (such as purine or pyrimidine bases).
Identifier: GO:0009822
Synonyms: alkaloid breakdown; alkaloid catabolism; alkaloid degradation
Parent terms: is a catabolic process; is a alkaloid metabolic process
Child terms with annotated genes: cocaine catabolic process (1); isoquinoline alkaloid catabolic process (1)
